GO term: regulation of transcription by RNA polymerase II
Species: Sus scrofa
Database: Gene Ontology annotations
Description: Any process that modulates the frequency, rate or extent of transcription mediated by RNA polymerase II.
Identifier: GO:0006357
Synonyms: regulation of transcription from Pol II promoter; regulation of transcription from RNA polymerase II promoter
Parent terms: is a regulation of DNA-templated transcription
Regulates: regulates transcription by RNA polymerase II
Child terms with annotated genes: negative regulation of transcription by RNA polymerase II (616); carbon catabolite regulation of transcription from RNA polymerase II promoter (4); positive regulation of transcription by RNA polymerase II (829); regulation of transcription initiation by RNA polymerase II (38); regulation of snRNA transcription by RNA polymerase II (2)
Aspect: biological process
Further genes annotated only to more specific terms: 729
Evidence codes: IBA biological aspect of ancestor; IEA electronic annotation; IMP mutant phenotype; ISS sequence or structural similarity

Genes annotated directly (9):
- HMGB2 (high mobility group box 2): involved in, ISS; IEA
- RHOA (ras homolog family member A): involved in, ISS
- STAT3 (signal transducer and activator of transcription 3): involved in, ISS; IBA
- PPARG (peroxisome proliferator activated receptor gamma): involved in, ISS
- INHBA (inhibin subunit beta A): involved in, ISS; IEA
- KLF17 (KLF transcription factor 17): involved in, ISS; IBA
- SREBF1 (sterol regulatory element binding transcription factor 1): involved in, IBA; IEA; ISS
- VRTN (vertebrae development associated): involved in, IMP PMID:29904281; IBA
- WT1 (WT1 transcription factor): involved in, IBA; ISS

Genes annotated directly: involved in, IBA (832):
A0A286ZK45, A0A286ZU77, A0A286ZVX9, A0A286ZY63, A0A287A0S5, A0A287A520, A0A287A7M6, A0A287ABY1, A0A287ACV2, A0A287ALJ8, A0A287AVL6, A0A287AVR8, A0A287B062, A0A287B3D1, A0A287B4F4, A0A287B5T3, A0A287BG79, A0A287BI96, A0A287BSZ5, A0A4X1T9G5, A0A4X1U5U3, A0A5G2QA61, A0A5G2QBJ8, A0A5G2QDM0, A0A5G2QDW9,
A0A5G2QGV0, A0A5G2QH96, A0A5G2QIC6, A0A5G2QK82, A0A5G2QLC4, A0A5G2QM61, A0A5G2QRU4, A0A5G2QTQ5, A0A5G2QUA8, A0A5G2QV38, A0A5G2QX31, A0A5G2QZ84, A0A5G2R000, A0A5G2R0N0, A0A5G2R2K6, A0A5G2R591, A0A5G2R9I0, A0A5G2RCB7, A0A5G2RE51, A0A5G2REV4, A0A8W4FAJ6, A0A8W4FAS3, A0A8W4FGS2, A0A8W4FHF0, A0A8W4FJ90,
A0A8W4FLH5, A0A8W4FM57, A0A8W4FPT9, A0A8W4FQR6, ACTL6A, AHRR, ALX3, ALX4, ANKRD1, ANKRD2, ARID1A, ARID1B, ARID4A, ARID4B, ARID5A, ARID5B, ARNT, ARX, ASCL4, ASCL5, ATF4, ATF5, ATF6, ATF7, ATMIN,
BACH1, BARHL1, BARHL2, BARX1, BARX2, BBX, BCL6B, BHLHA9, BMAL1, BMAL2, BRD1, BRD7, BRD9, BRPF1, BRPF3, BRWD1, BRWD3, BSX, CAMTA1, CAMTA2, CARF, CC2D1A, CC2D1B, CDC5L, CDKN2D,
CEBPA, CEBPD, CEBPE, CIC, CLOCK, CREB3, CREB3L1, CREB3L2, CREBRF, CRX, CSRNP1, CSRNP2, CSRNP3, CTBP2, CTCFL, CUX1, CUX2, DACH1, DACH2, DBX1, DBX2, DLX2, DLX3, DLX4, DLX5,
DLX6, DMBX1, DMRT1, DMRT2, DMRT3, DMRTA1, DMRTA2, DMTF1, DPRX, DRGX, E4F1, EBF1, EBF2, EBF3, EBF4, EGR1, EGR2, EGR4, EMX1, EMX2, EN1, EN2, EOMES, ESR1, ESR2,
ESRRA, ESRRG, EVX1, EVX2, F1RKN1, F1RQ46, F1S2L9, F1SCQ0, F1SCQ2, F1SEY5, FERD3L, FEZF1, FEZF2, FOXA1, FOXB1, FOXB2, FOXC1, FOXC2, FOXD1, FOXD2, FOXD3, FOXD4, FOXE3, FOXF1, FOXF2,
FOXG1, FOXI1, FOXI2, FOXI3, FOXJ1, FOXJ2, FOXJ3, FOXK1, FOXK2, FOXL1, FOXL2, FOXL3, FOXN1, FOXO1, FOXO4, FOXP2, FOXP4, FOXQ1, FUBP1, GBX1, GBX2, GCM1, GCM2, GFI1, GFI1B,
GLI2, GLI3, GLI4, GLIS1, GLIS2, GLIS3, GPS2, GSC, GSC2, GZF1, HAND1, HAND2, HBP1, HDX, HHEX, HIC1, HIF1A, HIF3A, HIVEP1, HIVEP2, HMX1, HMX2, HMX3, HNRNPK, HOPX,
HOXA10, HOXA11, HOXA13, HOXA2, HOXA3, HOXA5, HOXA7, HOXA9, HOXB13, HOXB2, HOXB3, HOXB5, HOXB6, HOXB7, HOXB8, HOXB9, HOXC10, HOXC11, HOXC13, HOXC5, HOXC6, HOXC8, HOXC9, HOXD10, HOXD11,
HOXD13, HOXD3, HOXD8, HOXD9, HR, HSF2, HSF4, HSF5, IKZF1, IKZF2, IKZF3, IKZF4, IKZF5, IRF2BP2, IRF2BPL, IRF3, IRF4, IRF5, IRF6, IRF9, IRX1, IRX2, IRX3, IRX4, IRX5,
IRX6, ISX, JADE1, JADE2, JADE3, JMJD1C, K7GKB8, KAT6A, KAT7, KDM3A, KDM3B, KLF12, KLF14, KLF15, KLF16, KLF5, KLF6, KLF7, KLF8, KLF9, LBX1, LBX2, LHX3, LHX4, LHX5,
LHX8, LHX9, LIN9, LMX1A, LMX1B, LOC100152623, LOC100157664, LOC100157987, LOC100511379, LOC100513362, LOC100513741, LOC100514110, LOC100514469, LOC100514656, LOC100516355, LOC100516615, LOC100517149, LOC100517751, LOC100520720, LOC100521069, LOC100521431, LOC100525433, LOC100620532, LOC100623035, LOC100623639,
LOC100626048, LOC100627222, LOC100627632, LOC100737823, LOC100737912, LOC100738050, LOC100738134, LOC100739480, LOC102158190, LOC102163337, LOC102164547, LOC102165847, LOC102166602, LOC102167351, LOC106504178, LOC106504195, LOC106508100, LOC106508762, LOC110255212, LOC110255247, LOC110257872, LOC110257873, LOC110257891, LOC110257895, LOC110257904,
LOC110257906, LOC110257907, LOC110258620, LOC110259370, LOC110261286, LOC110261296, LOC110261306, LOC110261309, LOC110261312, LOC110261313, LOC110261314, LOC110261320, LOC110261321, MAF, MAFA, MAFB, MAFF, MAFG, MAFK, MAMLD1, MAMSTR, MAZ, MED21, MED23, MED27,
MED31, MEN1, MEOX1, MEOX2, MESP1, MESP2, MGA, MIDEAS, MIXL1, MKX, MLLT10, MLLT6, MLXIP, MLXIPL, MNT, MORF4L2, MRGBP, MSC, MSGN1, MSX1, MSX2, MTDH, MXD1, MXD3, MXD4,
MXI1, MYC, MYCN, MYF5, MYF6, MYOD1, MYPOP, MYT1, NACC1, NACC2, NANOG, NCOA7, NFIA, NFIB, NFIC, NKRF, NKX1-1, NKX1-2, NKX2-1, NKX2-2, NKX2-3, NKX2-4, NKX2-5, NKX2-6, NKX2-8,
NKX3-1, NKX3-2, NKX6-1, NKX6-2, NKX6-3, NOTO, NPAS1, NPAS2, NPAS3, NPAS4, NR2C1, NR3C2, NR4A1, NR4A2, NR5A1, NR5A2, NR6A1, NRL, NUPR2, ONECUT1, ONECUT2, ONECUT3, OTX1, OVOL1, OVOL2,
OVOL3, PAX1, PAX2, PAX3, PAX4, PAX5, PCBP3, PCBP4, PCGF3, PCGF5, PCGF6, PDX1, PEG3, PGR, PHF14, PHF20, PHF20L1, PHF6, PHIP, PHOX2A, PHOX2B, PIAS2, PIAS4, PITX2, PITX3,
PLAGL2, POU1F1, POU2F1, POU2F2, POU2F3, POU4F1, POU4F2, POU4F3, POU6F1, POU6F2, PPP1R13L, PRDM14, PRDM15, PRDM16, PRDM2, PRDM5, PROP1, PROX1, PROX2, PRRX1, PRRX2, PSMD10, PTF1A, PURA, PURB,
PURG, PYGO1, RAI1, RARB, RARG, RAX, RAX2, RBAK, RCOR1, RCOR2, RCOR3, REPIN1, RFX1, RFX2, RFX3, RFX5, RFX6, RFX7, RFX8, RLF, RRP1, RRP1B, RTF1, RUVBL1, RUVBL2,
SALL3, SALL4, SCX, SHOX2, SIM1, SIM2, SIX2, SIX3, SIX4, SIX5, SIX6, SLC2A4RG, SMAD4, SMAD5, SMAD6, SMAD7, SMAD9, SMARCB1, SMARCD1, SMARCD2, SMARCD3, SOHLH2, SOX30, SOX5, SOX6,
SP1, SP100, SP110, SP140, SP2, SP5, SP6, SP7, SP8, SP9, ST18, STAT1, STAT2, STAT5A, STAT5B, SUPT20H, TADA1, TBR1, TBX1, TBX10, TBX15, TBX18, TBX19, TBX20, TBX21,
TBX22, TBX4, TBX5, TBX6, TCF12, TCF15, TCF21, TCF23, TCF24, TCF3, TCF7L1, TEAD2, TEAD3, TEAD4, TFAP4, TFDP1, TFDP2, TFE3, TFEB, TFEC, THAP1, THAP11, TLX1, TLX2, TLX3,
TNIP1, TNIP3, TOX, TOX2, TOX3, TOX4, TRERF1, TRIM24, TRIM33, TRIM66, TRPS1, TSHZ1, TSHZ2, TSHZ3, TWIST1, TWIST2, USF2, USP27X, USP51, VAX1, VAX2, VENTX, VGLL2, VSX2, WDR5B,
ZBED1, ZBED10, ZBED6, ZBTB16, ZBTB18, ZBTB21, ZBTB22, ZBTB24, ZBTB25, ZBTB35, ZBTB40, ZBTB41, ZBTB42, ZBTB43, ZBTB5, ZBTB7B, ZBTB7C, ZBTB8A, ZBTB8B, ZBTB9, ZEB1, ZFHX2, ZFHX4, ZFP1, ZFP14,
ZFP28, ZFP37, ZFP69B, ZFP90, ZFX, ZHX1, ZHX2, ZHX3, ZIC1, ZIC2, ZIC4, ZIC5, ZKSCAN1, ZKSCAN2, ZKSCAN4, ZKSCAN5, ZKSCAN8, ZMIZ1, ZMIZ2, ZNF10, ZNF112, ZNF133, ZNF134, ZNF135, ZNF140,
ZNF148, ZNF16, ZNF165, ZNF169, ZNF174, ZNF177, ZNF18, ZNF180, ZNF181, ZNF182, ZNF184, ZNF189, ZNF202, ZNF213, ZNF227, ZNF23, ZNF232, ZNF235, ZNF236, ZNF239, ZNF24, ZNF248, ZNF251, ZNF260, ZNF263,
ZNF268, ZNF274, ZNF276, ZNF281, ZNF283, ZNF287, ZNF292, ZNF296, ZNF304, ZNF311, ZNF316, ZNF317, ZNF319, ZNF322, ZNF329, ZNF331, ZNF333, ZNF35, ZNF354B, ZNF358, ZNF367, ZNF382, ZNF383, ZNF384, ZNF391,
ZNF396, ZNF397, ZNF404, ZNF408, ZNF410, ZNF423, ZNF432, ZNF436, ZNF438, ZNF444, ZNF445, ZNF449, ZNF454, ZNF461, ZNF467, ZNF470, ZNF471, ZNF473, ZNF48, ZNF483, ZNF496, ZNF514, ZNF518A, ZNF518B, ZNF527,
ZNF529, ZNF541, ZNF544, ZNF550, ZNF554, ZNF558, ZNF565, ZNF566, ZNF567, ZNF568, ZNF569, ZNF570, ZNF572, ZNF574, ZNF575, ZNF577, ZNF581, ZNF582, ZNF583, ZNF594, ZNF599, ZNF606, ZNF613, ZNF614, ZNF619,
ZNF623, ZNF624, ZNF628, ZNF629, ZNF630, ZNF639, ZNF644, ZNF646, ZNF648, ZNF654, ZNF660, ZNF662, ZNF668, ZNF672, ZNF683, ZNF684, ZNF689, ZNF691, ZNF697, ZNF7, ZNF70, ZNF704, ZNF710, ZNF74, ZNF75D,
ZNF76, ZNF768, ZNF770, ZNF771, ZNF772, ZNF773, ZNF777, ZNF783, ZNF784, ZNF787, ZNF789, ZNF79, ZNF793, ZNF81, ZNF821, ZNF835, ZNF852, ZNF865, ZNF891, ZNF892, ZSCAN10, ZSCAN12, ZSCAN16, ZSCAN20, ZSCAN23,
ZSCAN25, ZSCAN26, ZSCAN29, ZSCAN30, ZSCAN31, ZSCAN9, ZXDC

Genes annotated directly: involved in, IEA; IBA (78):
ARID3A ARID3B ARID3C ATF3 BATF BATF2 BATF3 BPTF CFP E2F1 E2F2 E2F3 E2F4 E2F5 E2F6 E2F7 E2F8 EHF ELF1 ELF2 ELF3 ELF4 ELK4 EPC2 ERFL
ERG ETS1 ETS2 ETV1 ETV2 ETV3 ETV4 ETV5 ETV6 ETV7 FEV FOS FOSB FOSL1 FOSL2 GABPA GRHL1 GRHL2 GRHL3 HNF1B HOXA1 HOXB1 HOXD1 JDP2 LOC100517731
LYL1 MED1 MED14 MED17 MED20 MED4 MED6 MED7 MED8 NFE2 NFE2L2 NFE2L3 NHLH1 NHLH2 NOBOX POU3F1 POU3F2 POU3F3 POU3F4 SPDEF SPI1 SPIB SPIC TADA2A TADA2B
TAL1 TFCP2L1 UBP1

Genes annotated directly: involved in, IEA (194):
NRF1, ZNF750, MED10, RBPJL, MED19, ZBTB11, RB1, MNX1, ATP2B4, CCNL2, CCNK, NCK2, PAX7, SUPT3H, FSTL3, RAD21, RPRD1A, ATOH7, SOD2, ZNF502, MED22, ZNF664, NR4A3, ZNF521, TSC22D3,
CTDSP2, NFXL1, HOXD12, FOXR1, RBPJ, TAF2, SFRP5, TAF4, TFCP2, MED18, FLI1, ZNF516, ARRB1, ZNF513, ELP3, IRF2, HNF4A, ASCL1, RBL1, EPOP, IRF7, CCNT2, GSX2, URI1, CCNH,
MNAT1, TAF4B, A0A8W4FIB7, GATA5, UNCX, CDK1, CGGBP1, F1RF63, MED26, ZNF341, BRCA1, MED13L, MBIP, CDK9, ZNF649, STOX1, LHX6, GATA1, STOX2, PITX1, LOC106504154, ZNF280D, NR1H4, ZNF713, NFE2L1,
TAF12, CHD5, RPAP2, ZBTB46, GATA6, ZNF362, CCNL1, SALL2, CTDSPL2, AMBRA1, STRA8, CCND1, ZFPM2, ADNP, NCK1, TSC22D1, A0A4X1STL2, CDK2AP1, PPARD, NRIP1, KDM1A, GATA3, KAT2A, MED12, DYRK1A,
BRD2, ZNF579, A0A8W4FAN2, ELK3, NIPBL, MED9, JUN, PPP2CA, ID2, SRA1, HOXC12, SCRT1, HNF1A, F1RP82, HCFC2, GATA4, LOC110259662, ZZZ3, CTDSPL, TSC22D4, CDK19, CCNQ, CDK11, ZFAT, RELA,
ZNF536, HMBOX1, ERF, OGT, RBL2, ZFPM1, FOXH1, ZNF217, IRF1, DHX9, TEF, CCNT1, HLX, HLF, ZNF280B, ZNF146, USP16, TAF5, LHX2, SOX17, DGKQ, TAF5L, SIX1, TAF9, SSU72,
A0A287AI91, FAM170A, ZBTB48, PRDM4, LHX1, ZBTB49, NFKB1, MED12L, CTDSP1, VEZF1, VSX1, ZNF219, PSMC5, SCAP, SUPT5H, DR1, ASCL2, TFAP2B, CTR9, USP22, MED11, SRY, BCL11B, CREBZF, GTF3A,
GATA2, MED13, ZBTB38, CCNC, DBP, TAF10, SUB1, EPC1, LOC110261288, CTDP1, FUS, ATXN7, ELF5, SP4, SCRT2, F1RF65, ZNF114, SMARCAL1, TSC22D2

Genes annotated directly: involved in, IBA; IEA (43):
- FOXP3 (forkhead box P3)
- ZNF609 (zinc finger protein 609)
- ZNF652 (zinc finger protein 652)
- YEATS2 (YEATS domain containing 2)
- HINFP (histone H4 transcription factor)
- CEBPG (CCAAT enhancer binding protein gamma)
- ZNF692 (zinc finger protein 692)
- HESX1 (HESX homeobox 1)
- ENY2 (ENY2 transcription and export complex 2 subunit)
- RUNX3 (RUNX family transcription factor 3)
- NFYB (nuclear transcription factor Y subunit beta)
- FOXE1 (forkhead box E1)
- FOXA2 (forkhead box A2)
- AHR (aryl hydrocarbon receptor)
- NFYA (nuclear transcription factor Y subunit alpha)
- FOXO6 (forkhead box O6)
- ZNF143 (zinc finger protein 143)
- BCL11A (BCL11 transcription factor A)
- ATXN7L3 (ataxin 7 like 3)
- FOXS1 (forkhead box S1)
- CDX1 (caudal type homeobox 1)
- TCF7L2 (transcription factor 7 like 2)
- DLX1 (distal-less homeobox 1)
- TAF7 (TATA-box binding protein associated factor 7)
- ZNF653 (zinc finger protein 653)
- CBFB (core-binding factor subunit beta)
- ZBTB7A (zinc finger and BTB domain containing 7A)
- DEAF1 (DEAF1 transcription factor)
- CREB1 (cAMP responsive element binding protein 1)
- SATB2 (SATB homeobox 2)
- POU5F1 (POU class 5 homeobox 1)
- ZFHX3 (zinc finger homeobox 3)
- FOXO3 (forkhead box O3)
- ZBTB47 (zinc finger and BTB domain containing 47)
- CDX4 (caudal type homeobox 4)
- SATB1 (SATB homeobox 1)
- FOXA3 (forkhead box A3)
- ZFP91 (ZFP91 zinc finger protein, atypical E3 ubiquitin ligase)
- TADA3 (transcriptional adaptor 3)
- CDX2 (caudal type homeobox 2)
- ATF2 (activating transcription factor 2)
- NR3C1 (nuclear receptor subfamily 3 group C member 1)
- HSF1 (heat shock transcription factor 1)
